Gene list: GOBP_RESPONSE_TO_CORTICOSTEROID
Species: Homo sapiens
Database: MSigDB 2026.2.Hs, GO biological process
Description: response to corticosteroid
Exact source: GO:0031960

Members (141):
- TDO2 (tryptophan 2,3-dioxygenase)
- FOXO3 (forkhead box O3)
- ZFP36L2 (ZFP36 like 2 zinc finger CCCH-type)
- UGT1A8 (UDP glucuronosyltransferase family 1 member A8)
- IL10 (interleukin 10)
- ZFP36 (ZFP36 zinc finger CCCH-type)
- SLIT3 (slit guidance ligand 3)
- PCK1 (phosphoenolpyruvate carboxykinase 1)
- HNRNPU (heterogeneous nuclear ribonucleoprotein U)
- CARD9 (caspase recruitment domain family member 9)
- ALAD (aminolevulinate dehydratase)
- FOS (Fos proto-oncogene, AP-1 transcription factor subunit)
- UGT1A4 (UDP glucuronosyltransferase family 1 member A4)
- ASS1 (argininosuccinate synthase 1)
- NEUROD1 (neuronal differentiation 1)
- ANXA1 (annexin A1)
- SOX30 (SRY-box transcription factor 30)
- IL1RN (interleukin 1 receptor antagonist)
- FOSB (FosB proto-oncogene, AP-1 transcription factor subunit)
- CAD (carbamoyl-phosphate synthetase 2, aspartate transcarbamylase, and dihydroorotase)
- UCP3 (uncoupling protein 3)
- MDK (midkine)
- CALCR (calcitonin receptor)
- CASP3 (caspase 3)
- ABCA3 (ATP binding cassette subfamily A member 3)
- DUSP1 (dual specificity phosphatase 1)
- GSTP1 (glutathione S-transferase pi 1)
- FAM107A (family with sequence similarity 107 member A)
- PRKCA (protein kinase C alpha)
- CCND1 (cyclin D1)
- ZFP36L1 (ZFP36 like 1 zinc finger CCCH-type)
- PTPRU (protein tyrosine phosphatase receptor type U)
- CYBB (cytochrome b-245 beta chain)
- UGT1A1 (UDP glucuronosyltransferase family 1 member A1)
- BCHE (butyrylcholinesterase)
- SCGB1A1 (secretoglobin family 1A member 1)
- CDO1 (cysteine dioxygenase type 1)
- ATP5F1A (ATP synthase F1 subunit alpha)
- FECH (ferrochelatase)
- UCP2 (uncoupling protein 2)
- FLT3 (fms related receptor tyrosine kinase 3)
- SERPINF1 (serpin family F member 1)
- PTGDS (prostaglandin D2 synthase)
- SH3RF1 (SH3 domain containing ring finger 1)
- BMP6 (bone morphogenetic protein 6)
- CPS1 (carbamoyl-phosphate synthase 1)
- MT-ND3 (mitochondrially encoded NADH dehydrogenase 3)
- GSK3B (glycogen synthase kinase 3 beta)
- SSTR4 (somatostatin receptor 4)
- UGT1A6 (UDP glucuronosyltransferase family 1 member A6)
- GPER1 (G protein-coupled estrogen receptor 1)
- S100B (S100 calcium binding protein B)
- ZNF764 (zinc finger protein 764)
- AXIN2 (axin 2)
- IGFBP2 (insulin like growth factor binding protein 2)
- SCNN1D (sodium channel epithelial 1 subunit delta)
- SSTR5 (somatostatin receptor 5)
- BCL2L11 (BCL2 like 11)
- PIK3CA (phosphatidylinositol-4,5-bisphosphate 3-kinase catalytic subunit alpha)
- TBX2 (T-box transcription factor 2)
- BGLAP (bone gamma-carboxyglutamate protein)
- CPN1 (carboxypeptidase N subunit 1)
- SLC12A3 (solute carrier family 12 member 3)
- PCNA (proliferating cell nuclear antigen)
- WNK4 (WNK lysine deficient protein kinase 4)
- UGT1A3 (UDP glucuronosyltransferase family 1 member A3)
- SCNN1B (sodium channel epithelial 1 subunit beta)
- CLDN1 (claudin 1)
- WNT7B (Wnt family member 7B)
- AREG (amphiregulin)
- UCN (urocortin)
- ERRFI1 (ERBB receptor feedback inhibitor 1)
- HCN2 (hyperpolarization activated cyclic nucleotide gated potassium and sodium channel 2)
- AIFM1 (apoptosis inducing factor mitochondria associated 1)
- GLB1 (galactosidase beta 1)
- EDN1 (endothelin 1)
- INHBA (inhibin subunit beta A)
- GHSR (growth hormone secretagogue receptor)
- LCAT (lecithin-cholesterol acyltransferase)
- CSN1S1 (casein alpha s1)
- AQP1 (aquaporin 1 (Colton blood group))
- GSK3A (glycogen synthase kinase 3 alpha)
- NR3C1 (nuclear receptor subfamily 3 group C member 1)
- AANAT (aralkylamine N-acetyltransferase)
- EPO (erythropoietin)
- GHR (growth hormone receptor)
- ISL1 (ISL LIM homeobox 1)
- SSTR2 (somatostatin receptor 2)
- UGT1A9 (UDP glucuronosyltransferase family 1 member A9)
- PDX1 (pancreatic and duodenal homeobox 1)
- SCNN1G (sodium channel epithelial 1 subunit gamma)
- TGFB1 (transforming growth factor beta 1)
- ALPL (alkaline phosphatase, biomineralization associated)
- CARTPT (CART prepropeptide)
- KLF9 (KLF transcription factor 9)
- UGT1A5 (UDP glucuronosyltransferase family 1 member A5)
- RPL27 (ribosomal protein L27)
- TRIM63 (tripartite motif containing 63)
- ADAM9 (ADAM metallopeptidase domain 9)
- POR (cytochrome p450 oxidoreductase)
- SCNN1A (sodium channel epithelial 1 subunit alpha)
- GRM5 (glutamate metabotropic receptor 5)
- PARP1 (poly(ADP-ribose) polymerase 1)
- UCN3 (urocortin 3)
- GOT1 (glutamic-oxaloacetic transaminase 1)
- IGFBP7 (insulin like growth factor binding protein 7)
- REST (RE1 silencing transcription factor)
- MSTN (myostatin)
- CALM3 (calmodulin 3)
- NEFL (neurofilament light chain)
- SRD5A1 (steroid 5 alpha-reductase 1)
- UGT1A10 (UDP glucuronosyltransferase family 1 member A10)
- SLIT2 (slit guidance ligand 2)
- TFAP4 (transcription factor AP-4)
- TBX21 (T-box transcription factor 21)
- TNF (tumor necrosis factor)
- AVPR1A (arginine vasopressin receptor 1A)
- HMGCS2 (3-hydroxy-3-methylglutaryl-CoA synthase 2)
- OXT (oxytocin/neurophysin I prepropeptide)
- MAP2K1 (mitogen-activated protein kinase kinase 1)
- GBA1 (glucosylceramidase beta 1)
- CASP9 (caspase 9)
- UGT1A7 (UDP glucuronosyltransferase family 1 member A7)
- GHRHR (growth hormone releasing hormone receptor)
- IL22 (interleukin 22)
- USP8 (ubiquitin specific peptidase 8)
- PRKN (parkin RBR E3 ubiquitin protein ligase)
- TAT (tyrosine aminotransferase)
- HSD11B2 (hydroxysteroid 11-beta dehydrogenase 2)
- UBE2L3 (ubiquitin conjugating enzyme E2 L3)
- IL6 (interleukin 6)
- AKR1C3 (aldo-keto reductase family 1 member C3)
- PDCD7 (programmed cell death 7)
- PTPRC (protein tyrosine phosphatase receptor type C)
- PCK2 (phosphoenolpyruvate carboxykinase 2, mitochondrial)
- CFLAR (CASP8 and FADD like apoptosis regulator)
- KRAS (KRas proto-oncogene, GTPase)
- CYBA (cytochrome b-245 alpha chain)
- STC1 (stanniocalcin 1)
- STK39 (serine/threonine kinase 39)
- AGL (amylo-alpha-1,6-glucosidase and 4-alpha-glucanotransferase)
